Organism: Xenopus laevis
Source: Gene Ontology annotations
Aspect: biological process
Evidence codes: IDA direct assay; IEA electronic annotation; ISS sequence or structural similarity

Genes annotated directly (2):
- fgf13.L (fibroblast growth factor 13 L homeolog): acts upstream of or within, ISS
- znf207.S (zinc finger protein 207 S homeolog): acts upstream of or within, IDA PMID:26388440

Genes annotated directly: acts upstream of or within, IEA (4):
ckap5.L, ckap5.S, tppp3.L, tppp3.S

Further genes annotated to more specific terms (13):
cep192.L, clasp1.L, clasp1.S, kif2c.L, stmn1.L, tubg1.L, tubg1.S, tubgcp2.L, tubgcp3.L, tubgcp3.S, tubgcp4.L, tubgcp4.S, tubgcp6.L

GO term: microtubule polymerization
The addition of tubulin heterodimers to one or both ends of a microtubule.
Identifier: GO:0046785
Synonyms: microtubule assembly
Parent terms: is a microtubule polymerization or depolymerization; is a protein polymerization; is a supramolecular fiber organization
Child terms with annotated genes: microtubule nucleation (14)
